LAMP2
Homo sapiens, Enrichr library BioPlex 2017

Set type: proteins that physically interact with the named protein or belong to its complex
Resource: http://bioplex.hms.harvard.edu/

Genes (41):
NEK6, NR2F2, PPTC7, XRCC3, DYNC2LI1, GTPBP8, JAK1, HSPA12A, MTG2, GNL3L, GUF1, STK39, SFXN3, CDC6, CHD1L, TAFAZZIN, AGPAT5, TAMM41, SIRAL1, PTPMT1, BRF2, ABHD18, ALDH6A1, TRUB2, RHEB,
FPGS, GPD1L, MTX3, OTULIN, MSTO1, CYP2S1, ORC5, TTK, CDYL, HELLS, PDXDC1, SFXN5, RBM14-RBM4, DDX19B, BDH1, RAB18
